Organism: Mus musculus
Source: MSigDB 2026.2.Mm, GO biological process

Members (52):
Gramd1b, Abca1, Gramd1a, Cpt1b, Tmem41b, Arl8b, Star, Arv1, Abca2, Tspo2, Slc25a20, Abcd2, Nus1, Syt7, Osbpl1a, Gramd1c, Plekha8, Tmem97, Vps52, Vps54, Vps51, Abca12, Osbpl2, Cpt2, Lrp6,
Cert1, Ldlr, Vps53, Dctn1, Ldlrap1, Npc2, Abcd3, Fabp3, Osbp, Serac1, Pip4k2a, Vapa, Stard4, Sgpp1, Abcd4, Relch, Vps4a, Snord60, Tpcn2, Pcsk9, Abcd1, Scp2, Rilp, Abcg1, Rab7,
Npc1, Anxa2

Gene set: GOBP_INTRACELLULAR_LIPID_TRANSPORT
intracellular lipid transport
Exact source: GO:0032365
